Growth/differentiation factor 5 (GDF-5)
Therapeutic Target Database, clinical trial target

Gene: GDF5
Synonyms: Radotermin; Lipopolysaccharide-associated protein 4; LPS-associated protein 4; LAP-4; Cartilagederived morphogenetic protein 1; Cartilage-derived morphogenetic protein 1; CDMP1; CDMP-1; Bone morphogenetic protein 14; BMP14; BMP-14
Class: Growth factor
Function: During cartilage development regulates differentiation of chondrogenic tissue through two pathways. Firstly, positively regulates differentiation of chondrogenic tissue through its binding of high affinity with BMPR1B and of less affinity with BMPR1A, leading to induction of SMAD1-SMAD5-SMAD8 complex phosphorylation and then SMAD protein signaling transduction. Secondly, negatively regulates chondrogenic differentiation through its interaction with NOG. Required to prevent excessive muscle loss upon denervation. This function requires SMAD4 and is mediated by phosphorylated SMAD1/5/8. Binds bacterial lipopolysaccharide (LPS) and mediates LPS-induced inflammatory response, including TNF secretion by monocytes. Growth factor involved in bone and cartilage formation.

Drugs by highest clinical status
Phase 2: RhGDF-5 (modulator)
